GO0060716 labyrinthine layer blood vessel development
Mus musculus, miEAA, miRWalk GO mature

microRNAs (11):
- mmu-let-7b-5p
- mmu-miR-101a-3p
- mmu-miR-124-3p
- mmu-miR-136-5p
- mmu-miR-149-5p
- mmu-miR-15a-5p
- mmu-miR-23b-3p
- mmu-miR-340-5p
- mmu-miR-709
- mmu-miR-7b-5p
- mmu-miR-9-5p
